# IPO9-AS1

Organism: Homo sapiens
Source: miEAA, NPInter mature

microRNAs (6):
hsa-miR-485-3p, hsa-miR-6884-5p, hsa-miR-494-3p, hsa-miR-103a-2-5p, hsa-miR-330-3p, hsa-miR-326
